Therapeutic Target Database, successful target

Drugs by highest clinical status
Approved: Fidaxomicin (modulator); Rifampin (inhibitor)
Phase 3: Rifalazil (inhibitor)


Target: Bacterial RNA polymerase switch region (Bact RNAP-SR)
